Organism: Homo sapiens
Source: Harmonizome dataset dbGAP Gene-Trait Associations
Set type: trait
Association: gene-trait associations curated from genetic association studies
Measurement: genetic association by data aggregation from genome-wide association and other genetic association studies

Genes (70):
PDE4D SVIL SAP30L CHST11 TMEFF2 SLC9A9 TENM4 DHRS11 NXPH1 PARP15 TTC39B ATF6 LMO1 CLPTM1L ASAP1 CD58 OPCML MINDY2 RBM47 SETBP1 RAB6B CNTNAP2 ALK TMED7-TICAM2 RORA
CDH3 SLC16A9 ROR1 SPOCK1 MANBA RPS6KA2 ADAM10 WWOX CHN2 BCAS3 CYP4A11 SORBS2 MALRD1 UBE2D3 ZNF385B TTC39A CSMD3 SRL ATP6V0A4 FBXL7 IRF7 CDHR5 CISD2 SLC9B1 WFS1
CSMD1 LEPR PTPRD RBMS3 GSPT1 C4orf50 ARMC2 IPCEF1 XIRP1 DPF3 MYO5B ADGRA3 PTPRT TTC12 MGAT4C SGCZ DIRC3 ATP8A1 DCC ROBO2

Set: Diabetes Mellitus
A metabolic disorder characterized by abnormally high blood sugar levels due to diminished production of insulin or insulin resistance/desensitization.. A heterogeneous group of disorders characterized by HYPERGLYCEMIA and GLUCOSE INTOLERANCE. (Experimental Factor Ontology, EFO_0000400)
